Organism: Mus musculus
Source: miEAA, miRWalk GO mature

microRNAs (11):
- mmu-miR-133a-3p
- mmu-miR-137-3p
- mmu-miR-15a-5p
- mmu-miR-181a-5p
- mmu-miR-1a-3p
- mmu-miR-206-3p
- mmu-miR-214-3p
- mmu-miR-26a-5p
- mmu-miR-30e-5p
- mmu-miR-324-3p
- mmu-miR-362-5p

microRNA set: GO0000084 s phase of mitotic cell cycle
